Organism: Homo sapiens
Source: Enrichr library CORUM
Set type: subunits of a protein complex or assembly
Resource: http://mips.helmholtz-muenchen.de/genre/proj/corum/

Genes (10):
WDR5 DPY30 NCOA6 RBBP5 KDM6A PAXIP1 KMT2C MLL4 PAGR1 ASH2L

Gene list: PTIP-HMT complex (human)
